Compound: WAY-382688
Species: Homo sapiens
Database: Probes & Drugs

Targets (6):
- AMPC: biochemical pActivity 4.4
- FTL (ferritin light chain): biochemical pActivity 4.5
- KMT2A (lysine methyltransferase 2A): biochemical pActivity 4.65
- MAPT (microtubule associated protein tau): biochemical pActivity 4.65
- MEN1 (menin 1): biochemical pActivity 4.65
- RORC (RAR related orphan receptor C): biochemical pActivity 6.58
